microRNA set: F2
Species: Homo sapiens
Database: miEAA, miRTarBase mature

microRNAs (59):
hsa-let-7b-5p, hsa-miR-1-3p, hsa-miR-1206, hsa-miR-122-5p, hsa-miR-1224-3p, hsa-miR-1260a, hsa-miR-1260b, hsa-miR-1306-5p, hsa-miR-1343-3p, hsa-miR-143-5p, hsa-miR-16-5p, hsa-miR-1827, hsa-miR-1976, hsa-miR-25-5p, hsa-miR-3135b, hsa-miR-34b-3p, hsa-miR-3614-5p, hsa-miR-3652, hsa-miR-3655, hsa-miR-378g, hsa-miR-3929, hsa-miR-423-3p, hsa-miR-4279, hsa-miR-4430, hsa-miR-4437,
hsa-miR-4478, hsa-miR-4524b-3p, hsa-miR-4649-3p, hsa-miR-4674, hsa-miR-4722-5p, hsa-miR-4740-3p, hsa-miR-4768-3p, hsa-miR-4797-5p, hsa-miR-485-5p, hsa-miR-504-3p, hsa-miR-532-3p, hsa-miR-5698, hsa-miR-6499-3p, hsa-miR-6500-3p, hsa-miR-660-3p, hsa-miR-662, hsa-miR-665, hsa-miR-6742-3p, hsa-miR-6746-5p, hsa-miR-6747-3p, hsa-miR-6749-3p, hsa-miR-6771-5p, hsa-miR-6778-3p, hsa-miR-6783-3p, hsa-miR-6808-5p,
hsa-miR-6812-3p, hsa-miR-6818-3p, hsa-miR-6852-5p, hsa-miR-6884-5p, hsa-miR-6893-5p, hsa-miR-7160-5p, hsa-miR-9-5p, hsa-miR-939-3p, hsa-miR-940
